Organism: Mus musculus
Source: Enrichr library ChEA 2022
Set type: target genes near binding peaks of a transcription factor in ChIP experiments
Resource: https://maayanlab.cloud/chea3/

Genes (1618):
Sdc1, Dym, Prpf38a, Lrrc20, Sharpin, Iscu, Nab2, Lmnb1, Tinagl1, Cnst, Txnrd2, Bin1, Tbcd, FUT10, Plxnd1, Glt1d1, Tmie, Paip1, H6pd, Rapgef3, Magi1, Cenpf, Bhlhe40, Nin, Ccdc38,
Cited2, Atp10d, Abcc3, Golga7b, Notch1, Robo1, Ubn1, Adamts14, Tuba1a, Gpc6, Rad18, Smc4, Ugdh, Retsat, Rpusd2, Mdfi, Dlx1, Xylb, Aco1, Blvra, Efna4, Ciao1, Cul7, R3hdml, Pdzd8,
Prmt8, Celsr2, Eif2b1, Kcnma1, Pxk, Crhbp, Cygb, Slc45a3, Nedd8, Phldb1, Azin1, Ube2ql1, Prickle2, Rnf149, Lgi3, Tmem125, Nceh1, Wscd1, Fmnl2, Ypel2, Kif9, Nlgn2, Fbxl3, Pik3cd, Rmi1,
Rnmt, Pus10, Pofut2, Mex3b, Rpa1, Dock9, Ttc21a, Gdi2, Lrrc43, Chst3, Snx18, Mtx1, Arrb1, Tubb2b, Egr3, Nr5a2, Hcn4, Mbp, Nfil3, Kcnh1, Fads6, Clcn2, Tmf1, Stx18, Ap1s3,
Stox1, Ikzf4, Tmem150a, Cd160, Hcn3, Ppfibp1, Elovl7, Ppp1r3e, Hr, Hnrnpf, Aldoa, Ppme1, Pvr, Dcaf10, Esyt2, Reep1, Brms1l, App, Npw, Rax, Safb, Dmrt3, Slc38a6, Pnma1, Cdk20,
Klrg2, Xtbd1, Exd1, Fosb, Disp2, Pprc1, Ttll5, Med23, Islr2, Prkab1, Cast, Cyp2u1, Htra2, Iqck, Ankrd37, Adora2b, Ankrd28, Tug1, Paics, Lrrc3, Ppp3cb, Lepr, Rnft2, Tspyl1, Parvb,
Slc22a4, Ripk3, Igsf9, Mrps23, Ina, Hivep2, Pfkfb3, Higd2a, Nsmce4a, Ccpg1, Arhgef16, Stmn3, Carf, Cep76, Rai1, Scube1, Erbb3, Pclo, Adnp, Il1r1, Kcna5, Ninj1, Prcp, Pofut4, Stac2,
Sox2, Polr3f, Cpsf4l, Gpn3, Ankle1, Ptpn3, Etv6, Dzip1, Gmcl1, Prkcz, Trim9, Cacna1a, Phax, Glul, Fam89a, Fkbp6, Grid2ip, B4galt3, Vamp4, Psmb11, Ndn, Tirap, Foxp4, Fgfr1, Wt1,
Cldn3, Fabp3, Endog, Fosl2, Nrm, Flt1, Rimklb, Plekhf1, Ngb, Axl, Bdnf, Helq, Gnb1l, Phf23, C2cd4c, Pigb, Slc6a9, Cnrip1, Mrps15, Nherf1, Chek2, Rnf180, Naaa, Lep, Mall,
Drd4, Htra4, Dnmt3a, Plcl1, Sipa1l1, Prdm1, G0s2, Rasgef1a, Ercc5, Glt8d1, Atp1a1, Klf5, Ptprj, Fbxo2, Atxn7l2, Tubg1, Ethe1, Casz1, Duox2, Dtwd1, Eya4, Gpr35, Pkp3, Amd1, Trpc3,
Cav2, Sh3bp5, Eif3g, Cimap1b, Tlr5, Shoc2, Ypel5, Aff4, Tbk1, Wfdc2, Etfdh, Efna1, Fbxo44, Capn1, Egr4, N4bp1, Lactb, Sgpp2, Hdac1, Fam178b, Atg5, Amz2, Eps15l1, Klhdc7b, Creb3l1,
Cul3, Usp22, Cdc7, Tcap, Adam15, Esyt1, Hcfc1r1, Lnx2, Mllt11, Lgr6, Kcnq4, Ophn1, Cbfa2t3, Kcnt2, Slc27a2, Cdca5, Kcnn2, Cherp, Slc35d1, Jup, Pfn3, Man2b2, Krt18, Anln, Nup85,
Hspa12b, Jak1, Dennd1a, Rchy1, Tmc5, Ddx55, Rhoq, Itpripl2, Gne, Sgpl1, Snx17, Nid2, Speg, Crtc3, Tacr2, Ttc24, Tpm1, Anxa5, Esf1, Guk1, Polk, Rhot1, Ssh1, Sergef, Lrp3,
Ddn, Anxa2, Gphn, Sult4a1, Stk38, Hnrnpk, Lhx1, Otud3, Rcbtb1, Rbm45, Uba5, Cpm, Blmh, Kcnk1, Atad2, Esrp2, Acvr1c, Ccdc157, Acot7, Ralb, Banp, Map4k2, Slc35c1, Adam10, Smad1,
Adamts1, Spry4, Spesp1, Zscan29, Flii, Ppcs, Ccdc142, Anapc10, Gadd45g, Tnfaip8, Pde5a, Fxyd5, Pelp1, Ece2, Dab2ip, Eif2b2, Steap1, Chgb, Lipt2, Ffar3, Plec, Slco5a1, Tfb2m, Stat3, Pigc,
Tmem52, Xkr4, Tgfb1i1, Slc38a10, Cct7, Ogfod2, Sema5b, Gnas, Nfatc2, Boll, Kcng1, Lpin1, Rusc1, Dna2, Bbs2, Numa1, Cage1, Crat, Igfbp6, Plekhh1, Atr, Slc35f2, Trpm4, Capn2, Fem1b,
Tmub1, Cc2d1b, Ramp1, Lsm7, Itpka, Actl7b, Rin1, Psmg2, Aacs, Slc75a1, Ext2, Neurog1, Uevld, Cebpa, Pa2g4, Dhh, Fbln2, Larp6, Ptgir, Cecr2, Ddx28, Lad1, Slc30a1, Plekhg3, Taco1,
Atg10, Zdhhc2, Aaas, Slc26a6, Slc6a7, Cenpp, Ube2g1, Lrrc4b, Dhx34, Ccdc91, Mycbpap, Tbxa2r, Zfyve1, Dpep3, Ptpn9, Zbtb7b, Tspan9, Sik3, Hoxa3, Lypd6, Socs2, Htr1b, Atf6, Serpinh1, Cdh22,
Ndufc2, Dffb, Gpr160, Ppat, Sgsm3, Pcdh12, Madd, Shisa5, Pdgfra, Trim25, Usp31, Als2, Cbln3, Zfp62, Aldh7a1, Tmem42, Ddah2, Necab1, B3gat2, Mbd4, Irak3, Ano2, Shank3, Plekhg4, Kcp,
Eny2, Fahd1, Rwdd1, Gss, Nppb, Col7a1, Rbm6, Cpeb3, Evc, Wdr47, Rarg, Dtnbp1, Eif2b4, Psmb9, Tsga10, Mmp2, Tmem119, Tsen15, Acad11, Gsc2, Lypd6b, Anxa7, Slc12a5, Exosc4, Taf6l,
Wdr12, Klhdc7a, Zfpl1, Abtb1, Itgb1bp1, Pttg1ip, Mrpl4, Dusp15, Plxnb1, Ubac1, Efnb3, Lhcgr, Mtap, Ptpn14, Nmt2, Timm9, Emid1, Thap6, Spcs1, Pde1b, Hdac10, Mlst8, Wdr90, Bcan, Pde4dip,
Aimp2, C2cd3, Frat1, Slc25a31, Lrrc8d, Thoc1, Rc3h1, Slc6a17, Sdccag8, Nynrin, Tmx2, Spaca1, Ccdc126, Cbx8, Bri3, Alkbh2, Sbf2, Pcca, Plxnb2, Cinp, Ddx21, Zfhx3, Slc18a2, Xkr7, Sh3rf3,
Flcn, Mrps31, Gpr19, Smad4, Abcg4, Kdelr3, Lrpprc, Fblim1, Nme1, Gpd2, Crip2, Nudcd1, Myrip, Cd82, Foxr1, Nkd2, Amph, Letm2, Gtf2h5, Lnpep, Chst14, Glp1r, Ltbp1, Mapk9, Elmod3,
Pacs1, Ptprb, Cdk5r2, Panx1, Kazald1, Tppp3, Gfra2, Bmp7, Kcnq3, Tsfm, Ccdc92, Cdk11b, Hagh, Tbc1d12, Rpp25, Tubgcp3, Ppp1r3c, Erbb2, Rbak, Pak6, Arhgap12, Pip4k2c, Anks1b, Ncdn, Rusc2,
Klhl36, Sgsm2, Fut4, Hps3, Bub1b, Rint1, Gcat, Fbxl15, Fhl3, Cyth3, Grik2, Hand1, Calcoco1, Wscd2, Maf1, Ints4, Eefsec, Ttc9, Srrm4, Pgf, Scrn1, Flad1, Rrs1, Epha1, Lrfn4,
Ttc3, Safb2, Bop1, Xpot, Depdc1b, Zbtb1, Syf2, Dbnl, Wipf2, Tssk3, Cntnap2, Rreb1, Coch, Abca3, Espn, Ifrd2, Popdc1, Atxn2, Vat1, Polr1d, Ift122, Sdc4, Gpr153, Cacnb4, Npnt,
Med19, Kcnv2, Kras, Mesp2, Galt, Sf3a1, Rsbn1, Ubr2, Polh, Tbx21, Pnmt, Dazl, Ap3b2, Atp2a3, Pdia3, Fam53a, Arhgef7, Syt13, Gdf10, Htt, Tmtc1, Setd7, Hyi, Scamp1, Zfp28,
Tnfrsf1a, Tgif1, Ncam1, Man1b1, Col16a1, Svop, Pus7, Dlec1, Yif1a, Meaf6, Mapre2, Rab36, Atf7ip, Pik3r1, Pgm2l1, Fbxl16, Bcl11a, Tmem9b, Marveld2, Cd248, Nagk, Syt7, Gpr146, Hps6, Gjb4,
Dlgap4, Nt5c2, Jag2, Cd47, Ogfr, Prox1, Fst, Nhlrc1, Dnmt3b, Trpc6, Spint1, Mpped2, Riok1, Sema7a, Jun, Slc30a3, Gcnt2, Smarce1, S100pbp, Gtf3c4, Prima1, Degs1, Rgs8, Prr5, Pim3,
Cbll1, Cdkl2, Prdx1, Gp1bb, Efna2, Hivep1, Phf19, Thap4, Sema6a, Zfp36, Vgll3, Top3a, Brf1, Zcchc13, Lmna, Atrnl1, Cadm1, Col18a1, Trim62, Nop16, Oplah, Esr2, Actr3b, Gas2l1, Dab1,
Fzd9, Lamc3, Tsc22d4, Psap, Sidt2, Synpo, Csrp1, Abcc9, Rab34, Rhobtb1, Meis2, Gnl2, Fads2, Tcerg1l, Nrgn, Ankhd1, Cad, Ston1, Cbx4, Rnf187, Kirrel2, Klf14, Ube2d1, Cryba2, Map3k6,
Notch2, Abhd6, Myl6b, Taldo1, Ralgps2, Slc29a2, Gar1, Actn2, Miox, Foxh1, Cdan1, Cnnm3, Kdm5b, Ykt6, Phyh, Trmt5, Rbm42, Alk, Mtss1, Sco2, Clvs1, Tead4, Fastkd1, Cltc, Arhgef5,
Crtac1, Gabrb3, Galnt6, Trappc9, Ipmk, Camk2n1, Arl8a, Skap2, Prmt7, Ucp1, Rab33b, Gdpd1, Katnal1, Lingo3, Cdca7l, Donson, Ppp1r12b, Rsad1, Ap3s2, St6gal1, Lrrn4, Kcnt1, Dynll2, Eif2b3, Lpin2,
Ssbp3, Gna15, Mapre3, Flnc, Pcmt1, Dnajc6, Maml3, Eno4, Il17rd, Btbd9, Ipo4, Lsm10, Kif23, Dennd2a, Pcsk7, Fgr, Slc35a4, Gab1, Sorcs2, Tbc1d9, Esco1, Vwa2, Htr1f, Acap3, Nxn,
Efhd2, Rtn4, Dusp18, Podn, Sirt6, Rara, Wdr4, Prep, Nans, Sox21, Rrm1, Ehd2, Tbrg1, Smarcd3, Ccdc57, Thbs3, Tap1, Tmcc2, Prkab2, Cldn19, Slc7a10, Tdrd12, Gstm4, Gorasp1, Als2cl,
Adra1d, Magi2, Nrarp, Rho, Ccdc134, Tmc6, Cisd1, Chst2, Maff, Pklr, Fancd2, Slc30a10, Atp13a2, Vps72, Cd164, Agap1, Wdr54, Glyr1, Otud1, Atg4b, Lhfpl4, Dnajc25, C2cd2, Sphk1, Stx12,
Oat, Nags, Mef2d, Ppp1r1b, Znrf4, Cnnm1, Atl2, Tpd52, Mgat4b, Gtf2h3, Mrpl2, Hoxc13, Chrnb2, Cartpt, Tmem229b, Bcs1l, Pura, Rcan1, Gramd1b, Elk4, Cux2, Otud4, Ywhag, Qpct, Mink1,
Abcg1, Col4a1, Ube2z, Tmod3, Cnp, Arhgap1, Nek2, Taok1, Herpud2, Mafb, Rnf186, Slc9a1, Stx16, Gpat2, Setd3, Wdr41, Ccbe1, Apbb3, Zfp90, Setdb2, Bhlha9, Eapp, Anxa11, Ankrd12, Ano6,
Pltp, Ralgapb, Tbc1d5, Loxl2, Nkx2-1, Hipk3, Exd2, Adck2, Gdf15, Aqp6, Myo1b, Irf9, Fhdc1, Ctf1, Pygo2, Rasa2, Ankrd13b, Mab21l2, Rundc3b, Ly6h, Nvl, Bcam, Rnf39, Nhlrc3, Pitx3,
Spryd3, Mapk4, Chst11, Asb8, Gldn, Zcchc7, Kpna6, Ptpn13, Prss38, Usp12, Mecr, Lzts2, Med26, Sfi1, Mtus1, Arhgef19, Timm8b, Ddx51, Ulk2, Tgif2, Jph4, Ints3, Mfn1, Rgl2, Osbpl1a,
Acsl3, Abcf1, Gmpr2, Agtpbp1, Cryab, Fam20b, Plekhm3, Pcsk9, Gprc5c, Prdm6, Npepl1, Rap1gap, Gse1, Esco2, Sec61a2, Matn4, Ncoa5, Il17rc, Epb41l4a, Tmem179, Rnd2, Git2, Arfip1, Fam78a, Nkain3,
Smcr8, Asphd2, Pdia5, Lats2, Arsi, Psip1, Abhd11, Ankrd6, Mrpl12, Ccno, Ppm1n, Prickle1, Dedd2, Amotl2, Pet117, Hscb, Myo1c, Rbpjl, Bag5, Hapln4, Dio3, Psmd3, S1pr2, Nrg2, Mov10l1,
Urgcp, Ldb1, Ptpru, Amdhd1, Sdf2l1, Tmem175, Tuba8, Lhx2, Adam11, Prdm4, Nolc1, Ift25, Xpo5, Tbl2, Tprn, Cpox, Adam19, Fgf4, Psma5, Sdhd, Gpr83, Slc25a32, Anxa4, Fcho2, Ntsr1,
Fam167a, Chn2, Elmo2, Tpd52l2, Unc5a, Pde8a, Rer1, Ak1, Cux1, Hoxd11, Dcaf6, Zmynd12, Kif21a, Mib2, Fam181b, Tbr1, Gjc1, Crocc, Il27ra, Smurf2, Slc12a9, Usp43, Lrwd1, Klf3, Erc2,
Hmx3, Ryr2, Hcrtr1, Osr2, Smyd5, Hk1, Zfp82, Tsc22d1, Mbd1, Tmem167b, Atic, Mfsd11, Cdc42se1, Nfix, Gsdmd, Shank2, Slc4a11, Thpo, Plekha1, Irx3, Apbb1, Pttg1, Rexo4, Klhl5, Lat,
Fgd6, Klc1, Sec24a, Sox8, Supt3, Hectd3, Tmprss2, Pdik1l, Cdkn2b, Acer3, Nudt19, Rhov, Supt16, Sphk2, Phlda2, Nefh, Faah, Rrp1, Pigz, Cutc, Smad7, Pla2g15, Klhl14, Sdc3, Rras2,
Dhrs7b, Paqr7, Stam2, Ddx31, Tmem147, Rap1gap2, Klhl21, Tmod2, Cdkl1, Smo, Smox, Dbndd2, Slc38a12, Luzp1, Serac1, Tgm1, Tnxb, Iffo2, Ube2t, Rab37, Noxa1, Gjb3, Prlhr, Vti1b, Gjb2, Spsb1,
Fosl1, Lrrfip1, Rab5a, Ostm1, Rhebl1, Adra1a, Atp6v0d1, Pde9a, Aagab, Kbtbd7, Ust, Kcnip2, Mixl1, Kif12, Nrcam, Sntb1, St3gal6, Polr3g, Thy1, Tmem127, Cntnap1, Col4a2, Lrrc56, Atpaf1, Camk2d,
Catsper2, Cox15, Nup50, Thada, Rasal2, Kcne3, Dnajc16, Snx8, Eif4e, Lamb2, Rgs20, Syne2, Cpap, Mertk, S100a6, Pex13, Layn, Ece1, Crmp1, Fbxo10, Lrp1, Mks1, Kcnip3, Rasgrp2, Mpp2,
Dnaaf19, Scn5a, Mthfd1, Snap29, Aup1, Htr5a, Zc3h7a, Ubn2, Cab39l, Phactr4, Cyp2s1, Kcnq2, Nrbp1, Nutf2, Orai1, Ints1, Gak, Mcph1, Dhx35, Mdk, Fgf3, Ankrd9, Hspb2, Sema4c, Srp9,
Rgl3, Rph3a, Cfdp1, Ak3, Rela, Cfap263, Smarca2, Hspb9, Abl1, Trex1, Myadml2, Phactr3, Stat1, Cxxc5, Eef2k, Eftud2, Tbkbp1, Pygl, Slc26a5, Klf10, Uqcrc1, Itgb3, Cd63, Rab2a, Clk3,
Socs3, Add1, Rragc, Tfg, Stra8, Rnf182, Kpnb1, Polr3gl, Calr3, Galnt2, Slc44a2, Pms2, Fam163b, Acp5, Aqp3, Lhx5, Cdcp1, Mcc, Slc43a1, Grik5, Nxnl1, Rptor, Seh1l, Gnai3, Nf1,
Ppp1r9b, Khnyn, Pcdh1, Dixdc1, Ripply3, Sufu, Bcl7c, E2f7, Cyfip2, Timp2, Lrp12, B3gnt7, Calm1, Fyttd1, Rnf2, Nr2c2, Nefm, Gsr, Ado, Icam1, Iqch, Acvr2b, Vamp8, Morn1, Sod2,
Rnf8, Mblac2, Odf2, Cnnm4, Khk, Tecpr2, Pik3c2b, Arhgap31, Rtkn, Trip4, Tmem25, Anapc2, Kctd11, Ppp2cb, Top1mt, Klhl23, Ahnak, Syt14, Kctd17, Stk33, Tmcc3, C1ql4, Tfdp2, Slc7a6os, Max,
Rrbp1, Figla, Zfyve28, Snapc4, Mef2a, Dlat, Enc1, Calm2, Dusp7, Stk24, Cdipt, Ttc9c, Pigp, Spry1, Faim, Coro2a, Hsf1, Tspan33, Dnajc14, Gpr6, Mpzl1, Tulp1, Psmb8, Elovl6, Limk2,
Nup54, Sec24d, Tmcc1, Vill, Klhl18, Psmd13, Thoc6, Usp18, Uchl5, Trip6, Ppm1h, Vcpip1, Ptdss2, Ptprg, Ank2, Rnf185, Ednrb, Amn, Shq1, Pdzrn3, Klc2, Slc25a16, Mmp15, Ube2r2, Zfand3,
Lrrc8c, Mrps18c, Pi4ka, Chd9, Tbc1d14, Srd5a3, Epha2, Piwil1, Setd2, Sycp1, Nphs2, Vps28, Dap3, Cacng2, Exoc6b, Chaf1b, Mycbp, Tex12, Nkain4, Reep2, Rnf38, Zmiz1, Hoxa1, Lmo4, Brdt,
Nol8, Prpf3, Nfe2l1, Col5a1, Pipox, Rab3gap2, Lrrc42, Stk25, Kremen2, Sucla2, Chpf2, Ranbp17, Nova2, Cpsf3, Stx11, Hnrnpul2, Scg3, Vasp, Hdac7, Bcl2l11, Jtb, Cpsf1, Hus1, Shroom3, Txndc11,
Hipk2, Fam43a, Vangl1, Phldb3, Etnk2, Dbn1, Nes, Dph1, Abhd15, Mitf, Cox6a2, Runx1t1, Cyp26c1, Smad9, Lypd3, Trmt61a, Rac3, Chst10, Lmo2, Bmf, Aqp2, Tgfb1, Nat9, Fnbp1l, Cd55,
Alkbh7, Bbs5, Hspb8, Ranbp3l, Dlx2, Bmp1, Hmgcll1, Tesk1, Lbr, Gpr135, Ssbp2, Thrap3, Camk1d, Irf1, Iqsec3, Tppp, Fitm2, Irf2, Tm9sf2, Tal2, Zdhhc21, Grm4, Parm1, Hormad1, Mst1r,
Erc1, St3gal4, Sirt3, Ccnk, Arsa, Pcdhac1, Parn, Noc4l, Tsku, Mex3a, Fndc3b, Kdm6b, Zbtb25, Slc12a6, Xrn1, Arg2, Mipep, Gstk1, Insr, Rnf214, Trerf1, Kcnb1, P2rx4, Fbxl22, Cd302,
Nr4a3, Prodh, Gkap1, Rrp1b, Srxn1, Slitrk5, Heyl, Ppargc1b, Cdkn2a, Slc8a2, Smyd4, Akap1, Tubgcp4, Mgll, Comp, Tecpr1, Syce1, Kctd1, Vezt, Kifc3, Kcnj4, Necap2, Hdc, Tmem233, Scn8a,
Mxi1, Heatr5b, Pdlim4, Slc35f3, Abce1, Plvap, Rcor1, Coro1c, Tmem132a, Ndrg3, Spata13, Dstyk, Drd5, Pkp1, Pdgfb, Baz2a, Notch4, Zic2, Stk39, Gng4, Mme, Sdad1, Mettl1, Mafa, Vapa,
Col23a1, Nat8l, St3gal5, Bdkrb2, Osbpl2, Asah1, Gli3, Epb41l1, Clip1, Hhat, Tpp2, Man1c1, Cdkn1a, Pbk, Anp32a, Gnpda1, Kif17, Ssna1, Ppp1r16b, Rimbp2, Exoc2, Lta4h, Ssh2, Hck, Pusl1,
Set, Serpine1, Dcaf13, Frmpd1, Smad6, Zmynd19, Nfat5, Meis3, Trpm3, Tef, Krt75, Ppfia1, Gaa, Ahdc1, Cpz, Foxj3, Fam81a

Set: TET1 21490601 ChIP-Seq MESCs Mouse
Study: PMID:21490601
